microRNA set: NONHSAG035012
Species: Homo sapiens
Database: miEAA, NPInter mature

microRNAs (4):
- hsa-miR-199b-5p
- hsa-miR-520f-3p
- hsa-miR-133b
- hsa-miR-520d-5p
